Organism: Homo sapiens
Source: BloodGen3 blood transcription modules
Method: co-expression across 16 blood transcriptome conditions

Genes (47):
- MRPS18C (mitochondrial ribosomal protein S18C)
- LOC644863
- PSMA6 (proteasome 20S subunit alpha 6)
- COX8A (cytochrome c oxidase subunit 8A)
- TMX1 (thioredoxin related transmembrane protein 1)
- SLC35B1 (solute carrier family 35 member B1)
- SARNP (SAP domain containing ribonucleoprotein)
- CIAO2A (cytosolic iron-sulfur assembly component 2A)
- PPP2R5C (protein phosphatase 2 regulatory subunit B'gamma)
- ATP5ME (ATP synthase membrane subunit e)
- SRP14 (signal recognition particle 14)
- TPI1 (triosephosphate isomerase 1)
- ATP5PF (ATP synthase peripheral stalk subunit F6)
- PSMA1 (proteasome 20S subunit alpha 1)
- PLAC8 (placenta associated 8)
- COX7B (cytochrome c oxidase subunit 7B)
- TMCO1 (transmembrane and coiled-coil domains 1)
- NOL7 (nucleolar protein 7)
- ANAPC11 (anaphase promoting complex subunit 11)
- ATP5PB (ATP synthase peripheral stalk-membrane subunit b)
- POMP (proteasome maturation protein)
- POLR2F (RNA polymerase II, I and III subunit F)
- LOC647340
- UQCRFS1 (ubiquinol-cytochrome c reductase, Rieske iron-sulfur polypeptide 1)
- ROMO1 (reactive oxygen species modulator 1)
- COX17 (cytochrome c oxidase copper chaperone COX17)
- ATP5PD (ATP synthase peripheral stalk subunit d)
- GTF2A2 (general transcription factor IIA subunit 2)
- ETFA (electron transfer flavoprotein subunit alpha)
- PSMB1 (proteasome 20S subunit beta 1)
- CHCHD2P9 (coiled-coil-helix-coiled-coil-helix domain containing 2 pseudogene 9)
- SRP54 (signal recognition particle 54)
- TMEM258 (transmembrane protein 258)
- ELOC (elongin C)
- MRPL33 (mitochondrial ribosomal protein L33)
- VPS25 (vacuolar protein sorting 25 homolog)
- COX5B (cytochrome c oxidase subunit 5B)
- ZNF207 (zinc finger protein 207)
- PSMA4 (proteasome 20S subunit alpha 4)
- LOC650518
- NRAS (NRAS proto-oncogene, GTPase)
- SEC61B (SEC61 translocon subunit beta)
- RPS27L (ribosomal protein S27 like)
- GTF2F2 (general transcription factor IIF subunit 2)
- TXNDC17 (thioredoxin domain containing 17)
- ATP5MF (ATP synthase membrane subunit f)
- UBE2E1 (ubiquitin conjugating enzyme E2 E1)

Module: M12.13 Oxidative phosphorylation
Module aggregate: A24
